LAPTM4B
Homo sapiens, miEAA, miRTarBase mature

microRNAs (30):
hsa-miR-16-5p, hsa-miR-181a-5p, hsa-miR-181b-5p, hsa-miR-181c-5p, hsa-miR-181d-5p, hsa-miR-183-5p, hsa-miR-24-3p, hsa-miR-2467-5p, hsa-miR-27b-3p, hsa-miR-3120-3p, hsa-miR-32-3p, hsa-miR-3609, hsa-miR-3919, hsa-miR-4262, hsa-miR-4470, hsa-miR-4756-3p, hsa-miR-4775, hsa-miR-548ah-5p, hsa-miR-548aj-5p, hsa-miR-548az-5p, hsa-miR-548f-5p, hsa-miR-548g-5p, hsa-miR-548t-5p, hsa-miR-548x-5p, hsa-miR-6758-5p,
hsa-miR-6847-3p, hsa-miR-6854-5p, hsa-miR-6856-5p, hsa-miR-93-5p, hsa-miR-95-5p
